Organism: Macaca mulatta
Source: Gene Ontology annotations
Aspect: cellular component
Evidence codes: IBA biological aspect of ancestor

Genes annotated directly (1):
- BUB3 (BUB3 mitotic checkpoint protein): part of, IBA

GO term: bub1-bub3 complex
Protein complex that associates with the kinetochores.
Identifier: GO:1990298
Parent terms: is a protein-containing complex
